# Inositol Phosphate Metabolism

Organism: Rattus norvegicus
Source: PathWhiz, Enrichment Map gene sets
Note: members projected from human orthologs

Genes (9):
- Impa1 (inositol monophosphatase 1)
- Ip6k2 (inositol hexakisphosphate kinase 2)
- Nudt4 (nudix hydrolase 4)
- Ipmk (inositol polyphosphate multikinase)
- Inpp4a (inositol polyphosphate-4-phosphatase type I A)
- Ppip5k1 (diphosphoinositol pentakisphosphate kinase 1)
- Itpka (inositol-trisphosphate 3-kinase A)
- Isyna1 (inositol-3-phosphate synthase 1)
- Inpp1 (inositol polyphosphate-1-phosphatase)

Identifier: PW088427
